Set: Zellweger Syndrome
Species: Homo sapiens
Database: Harmonizome dataset CTD Gene-Disease Associations
Description: A peroxisomal disease that is characterized by the reduction or absence of functional peroxisomes in the cells of an individual that has_material_basis_in autosomal recessive inheritance of a mutation in the peroxisome biogenesis factor (PEX) genes. (Human Disease Ontology, DOID_905)
Link: http://ctdbase.org/detail.go?type=disease&acc=MESH:D015211
Set type: disease
Association: gene-disease associations by manual literature curation
Measurement: association by literature curation

Genes (14):
- HSD17B4 (hydroxysteroid 17-beta dehydrogenase 4)
- PEX6 (peroxisomal biogenesis factor 6)
- PEX5 (peroxisomal biogenesis factor 5)
- PEX2 (peroxisomal biogenesis factor 2)
- PEX3 (peroxisomal biogenesis factor 3)
- PEX1 (peroxisomal biogenesis factor 1)
- PEX16 (peroxisomal biogenesis factor 16)
- PEX14 (peroxisomal biogenesis factor 14)
- PEX13 (peroxisomal biogenesis factor 13)
- PEX10 (peroxisomal biogenesis factor 10)
- PEX19 (peroxisomal biogenesis factor 19)
- PEX26 (peroxisomal biogenesis factor 26)
- ABCD3 (ATP binding cassette subfamily D member 3)
- PEX12 (peroxisomal biogenesis factor 12)
